Organism: Xenopus tropicalis
Source: Gene Ontology annotations
Aspect: biological process
Evidence codes: IBA biological aspect of ancestor; ISS sequence or structural similarity

Genes annotated directly (3):
- LOC101733670: involved in, IBA
- sox9 (SRY-box 9): acts upstream of or within, ISS
- foxo1 (forkhead box O1): acts upstream of or within, ISS

Further genes annotated to more specific terms (4):
- ffar2
- ffar3
- LOC101733212
- LOC108644815

GO term: response to fatty acid
Any process that results in a change in state or activity of a cell or an organism (in terms of movement, secretion, enzyme production, gene expression, etc.) as a result of a fatty acid stimulus.
Identifier: GO:0070542
Parent terms: is a response to lipid; is a response to oxygen-containing compound
Child terms with annotated genes: cellular response to fatty acid (4)
